microRNA set: positive regulation of platelet-derived growth factor production (GO:0090362)
Species: Mus musculus
Database: miEAA, GO Annotations indirect mature

microRNAs (2):
mmu-miR-101a-3p mmu-miR-26b-5p
